# LldR iModulon

Organism: Acinetobacter baumannii AB5075
Source: iModulonDB, dataset precise139
Method: independent component analysis of an RNA expression compendium
Expression variance explained: 0.64%

Member genes:
- dld (ABUW_3811): D-lactate dehydrogenase [Energy production and conversion]
- lldD (ABUW_3812): L-lactate dehydrogenase (cytochrome) [Energy production and conversion]
- lldR (ABUW_3813): L-lactate utilization transcriptional repressor [Transcription]
- lldP (ABUW_3814): L-lactate permease [Energy production and conversion]

Regulator: LldR
Function: Transcription factor associated with lactate utilization
Category: Carbon metabolism
Overlap with the known regulon: precision 75%, recall 100%
